Organism: Homo sapiens
Source: Enrichr library PFOCR Pathways 2023
Set type: genes read from a pathway figure of a published paper
Resource: https://pfocr.wikipathways.org/

Genes (38):
- AMFR (autocrine motility factor receptor)
- ATF4 (activating transcription factor 4)
- ATF6 (activating transcription factor 6)
- BCL2 (BCL2 apoptosis regulator)
- CALR (calreticulin)
- CANX (calnexin)
- CD82 (CD82 molecule)
- CEBPA (CCAAT enhancer binding protein alpha)
- CEBPZ (CCAAT enhancer binding protein zeta)
- DDIT3 (DNA damage inducible transcript 3)
- DNAJA2 (DnaJ heat shock protein family (Hsp40) member A2)
- DNAJC3 (DnaJ heat shock protein family (Hsp40) member C3)
- EDEM1 (ER degradation enhancing alpha-mannosidase like protein 1)
- EIF2A (eukaryotic translation initiation factor 2A)
- EIF2AK3 (eukaryotic translation initiation factor 2 alpha kinase 3)
- ERN1 (endoplasmic reticulum to nucleus signaling 1)
- ERO1B (endoplasmic reticulum oxidoreductase 1 beta)
- HSP90B1 (heat shock protein 90 beta family member 1)
- HSPA8 (heat shock protein family A (Hsp70) member 8)
- HSPA9 (heat shock protein family A (Hsp70) member 9)
- HSPH1 (heat shock protein family H (Hsp110) member 1)
- INSIG1 (insulin induced gene 1)
- MAP3K5 (mitogen-activated protein kinase kinase kinase 5)
- MBTPS1 (membrane bound transcription factor peptidase, site 1)
- MBTPS2 (membrane bound transcription factor peptidase, site 2)
- NFE2L2 (NFE2 like bZIP transcription factor 2)
- OS9 (OS9 endoplasmic reticulum lectin)
- PDIA2 (protein disulfide isomerase family A member 2)
- PDIA6 (protein disulfide isomerase family A member 6)
- PPARG (peroxisome proliferator activated receptor gamma)
- SCAP (SREBF chaperone)
- SEL1L (SEL1L adaptor subunit of SYVN1 ubiquitin ligase)
- SREBF1 (sterol regulatory element binding transcription factor 1)
- SREBF2 (sterol regulatory element binding transcription factor 2)
- SYVN1 (synoviolin 1)
- TRAF2 (TNF receptor associated factor 2)
- VCP (valosin containing protein)
- XBP1 (X-box binding protein 1)

Set: PMC7582160 F4
Study: PMC7582160
